Factor: INTS13 (integrator complex subunit 13) (part 1 of 5)
Species: Homo sapiens
Database: GTRD 20.06
Method: at least one ChIP-seq meta-cluster of the factor in the promoter, -1000 to +100 bp from the transcription start site

Bound genes (15043):
A2M-AS1, AAAS, AAGAB, AAK1, AAMDC, AAMP, AANAT, AAR2, AARS1, AARS2, AARSD1, AASDH, AASDHPPT, AATBC, AATF, ABCA1, ABCA11P, ABCA15P, ABCA17P, ABCA2, ABCA3, ABCA7, ABCB10, ABCB6, ABCB7,
ABCB8, ABCB9, ABCC1, ABCC10, ABCC11, ABCC2, ABCC3, ABCC4, ABCC8, ABCD1, ABCD2, ABCD3, ABCD4, ABCE1, ABCF1, ABCF2, ABCF3, ABCG1, ABCG2, ABHD1, ABHD10, ABHD11, ABHD12, ABHD13, ABHD14A,
ABHD14A-ACY1, ABHD14B, ABHD15, ABHD16A, ABHD17A, ABHD17B, ABHD18, ABHD2, ABHD3, ABHD4, ABHD5, ABHD6, ABI1, ABI2, ABI3, ABITRAM, ABL1, ABL2, ABLIM1, ABLIM2, ABR, ABRAXAS1, ABRAXAS2, ABT1, ABTB1,
ABTB2, AC000403.1, AC001226.1, AC002310.2, AC002310.4, AC002368.1, AC002456.1, AC002470.1, AC003092.1, AC003101.2, AC003102.1, AC003982.1, AC003991.1, AC004156.1, AC004233.1, AC004233.2, AC004241.4, AC004771.3, AC004771.4, AC004803.1, AC004825.2, AC004839.2, AC004854.2, AC004895.1, AC004908.2,
AC005225.2, AC005229.4, AC005256.1, AC005288.1, AC005332.1, AC005332.4, AC005342.1, AC005342.2, AC005381.1, AC005520.5, AC005523.1, AC005540.1, AC005606.2, AC005614.1, AC005696.1, AC005759.1, AC005779.2, AC005785.1, AC005786.2, AC005920.1, AC006116.5, AC006213.2, AC006449.6, AC006483.2, AC006504.7,
AC006566.1, AC007029.1, AC007100.1, AC007250.1, AC007405.3, AC007448.3, AC007603.1, AC007637.1, AC007663.3, AC007686.3, AC007834.1, AC007881.3, AC007950.2, AC007952.4, AC008115.1, AC008406.3, AC008572.1, AC008608.2, AC008622.2, AC008655.2, AC008686.1, AC008731.1, AC008734.2, AC008735.2, AC008738.1,
AC008750.5, AC008763.1, AC008764.6, AC008764.7, AC008799.2, AC008875.1, AC008897.2, AC008993.3, AC009063.1, AC009086.2, AC009093.2, AC009093.4, AC009118.2, AC009126.1, AC009133.2, AC009133.3, AC009133.4, AC009163.7, AC009229.1, AC009309.1, AC009403.2, AC009509.2, AC009560.1, AC009570.1, AC009812.1,
AC009831.1, AC009950.1, AC009961.1, AC010198.1, AC010201.1, AC010205.1, AC010271.2, AC010319.3, AC010327.5, AC010335.1, AC010336.1, AC010451.3, AC010487.3, AC010504.1, AC010542.2, AC010654.1, AC010735.2, AC010761.2, AC010761.5, AC010761.6, AC010907.2, AC010997.2, AC010997.5, AC011257.1, AC011445.2,
AC011450.1, AC011455.1, AC011466.1, AC011498.1, AC011611.2, AC011731.1, AC011747.2, AC011815.1, AC011840.3, AC012150.1, AC012306.2, AC012313.7, AC012313.9, AC012358.3, AC012485.1, AC012615.1, AC013394.1, AC013480.1, AC013553.3, AC013565.3, AC013726.1, AC015795.1, AC015802.4, AC015813.1, AC015819.2,
AC015849.2, AC015871.4, AC015911.2, AC015912.3, AC016027.1, AC016257.1, AC016405.2, AC016588.2, AC016738.1, AC016773.1, AC016831.1, AC016876.3, AC017083.1, AC017100.1, AC017104.1, AC018653.1, AC018653.3, AC018926.2, AC019131.1, AC019254.1, AC019254.2, AC020659.2, AC020765.2, AC020910.5, AC020922.4,
AC020934.2, AC020978.4, AC021016.3, AC021188.1, AC021483.1, AC021594.2, AC021818.1, AC022007.1, AC022098.2, AC022098.4, AC022113.1, AC022146.2, AC022182.1, AC022364.1, AC022509.3, AC022509.4, AC022706.1, AC022784.3, AC022916.1, AC023347.1, AC023389.1, AC023509.3, AC023790.2, AC024267.6, AC024451.4,
AC024560.1, AC024575.1, AC024681.2, AC024909.1, AC025262.1, AC025283.2, AC025287.2, AC025442.1, AC025580.3, AC025766.1, AC026191.1, AC026202.2, AC026202.3, AC026401.2, AC026458.2, AC026471.1, AC026691.1, AC026803.2, AC027031.2, AC027307.1, AC027449.1, AC027644.3, AC027682.6, AC034102.3, AC034102.6,
AC034206.1, AC036222.1, AC048341.2, AC051619.7, AC051619.8, AC053503.5, AC064801.1, AC064836.3, AC067750.1, AC067751.1, AC067930.1, AC068025.1, AC068189.1, AC068205.2, AC068418.1, AC068473.5, AC068580.1, AC068724.1, AC068831.6, AC069148.1, AC069185.1, AC069213.1, AC073046.1, AC073263.2, AC073283.2,
AC073314.1, AC073389.1, AC073508.3, AC073842.2, AC073957.1, AC074032.1, AC074286.1, AC074327.1, AC078802.1, AC078846.1, AC078850.2, AC078909.1, AC078929.1, AC079305.1, AC079305.3, AC079313.2, AC079447.1, AC080013.5, AC080038.2, AC083843.2, AC083880.1, AC084018.1, AC084018.2, AC084082.1, AC084125.1,
AC084125.3, AC084262.1, AC084398.2, AC084871.1, AC087190.2, AC087239.1, AC087289.2, AC087388.1, AC087501.3, AC087521.1, AC087623.2, AC087749.2, AC087752.3, AC090115.1, AC090360.1, AC090515.5, AC090527.3, AC090559.2, AC090607.5, AC090630.1, AC090844.2, AC090912.1, AC090948.2, AC091133.3, AC091212.1,
AC091493.1, AC091965.1, AC092117.1, AC092119.2, AC092171.4, AC092279.1, AC092295.1, AC092653.1, AC092720.1, AC092807.3, AC092944.1, AC093010.2, AC093152.1, AC093249.2, AC093424.1, AC093484.2, AC093503.1, AC093512.1, AC093677.2, AC093864.1, AC093904.1, AC096649.1, AC096920.1, AC097505.1, AC097639.1,
AC098614.1, AC098934.4, AC099343.2, AC099508.1, AC099524.1, AC099541.1, AC099811.5, AC100778.3, AC100791.2, AC100793.2, AC100830.2, AC100835.1, AC100871.2, AC103591.3, AC103724.3, AC103952.1, AC104123.1, AC104170.2, AC104187.1, AC104365.3, AC104389.5, AC104506.1, AC104564.3, AC104662.2, AC104695.4,
AC105020.6, AC105105.1, AC105137.2, AC105206.1, AC105914.2, AC105935.1, AC106028.2, AC106745.1, AC108134.2, AC110058.1, AC110285.5, AC110285.6, AC110769.2, AC112219.2, AC112220.2, AC112236.2, AC112721.2, AC112907.3, AC113615.1, AC114271.1, AC114730.1, AC114737.3, AC114803.1, AC114956.1, AC114956.3,
AC115618.1, AC116021.1, AC116025.2, AC116036.2, AC117394.2, AC117498.1, AC118553.1, AC118754.2, AC118755.2, AC119396.1, AC120024.1, AC120498.9, AC121338.2, AC123595.2, AC123768.2, AC124276.1, AC124283.1, AC125494.1, AC126696.1, AC126763.1, AC127002.2, AC127024.2, AC127459.1, AC127496.5, AC128687.2,
AC128709.1, AC129492.2, AC130343.2, AC130371.1, AC131235.3, AC132872.1, AC132872.2, AC133065.1, AC133550.3, AC133552.5, AC134043.2, AC134349.1, AC134682.1, AC134772.1, AC135048.2, AC135048.3, AC135050.5, AC135782.3, AC136475.5, AC136475.7, AC137590.2, AC138123.1, AC138207.4, AC138466.1, AC138932.2,
AC139149.1, AC139530.1, AC142472.1, AC145124.1, AC145207.2, AC145207.7, AC145285.3, AC145285.6, AC147067.1, AC148476.1, AC211433.2, AC211476.2, AC233280.1, AC233992.3, AC239799.1, AC242426.2, AC242426.3, AC243547.2, AC243571.2, AC243585.2, AC243960.1, AC243960.3, AC244034.2, AC244453.2, AC245014.1,
AC245014.3, AC245052.1, AC245140.2, AC246785.3, ACAA1, ACACA, ACACB, ACAD10, ACAD11, ACAD8, ACAD9, ACADM, ACADSB, ACADVL, ACAP1, ACAP2, ACAP3, ACAT2, ACBD3, ACBD4, ACBD5, ACCS, ACD, ACE, ACER2,
ACER3, ACIN1, ACKR2, ACLY, ACO1, ACO2, ACOT11, ACOT13, ACOT2, ACOT7, ACOT8, ACOT9, ACOX1, ACOX3, ACP1, ACP2, ACP3, ACRBP, ACSF2, ACSF3, ACSL1, ACSL3, ACSL4, ACSL5, ACSS2,
ACSS3, ACTA2, ACTB, ACTG1, ACTG1P15, ACTL6A, ACTL8, ACTMAP, ACTN1, ACTN1-DT, ACTN3, ACTN4, ACTR10, ACTR1A, ACTR1B, ACTR2, ACTR3, ACTR3B, ACTR5, ACTR6, ACTR8, ACVR1, ACVR1B, ACVR2A, ACVR2B,
ACVR2B-AS1, ACY1, ACY3, ACYP1, ACYP2, AD000671.3, ADA, ADA2, ADAM10, ADAM11, ADAM15, ADAM17, ADAM22, ADAM28, ADAM9, ADAMTS1, ADAMTS17, ADAMTS5, ADAMTS6, ADAMTS7P4, ADAMTSL4, ADAMTSL5, ADAP1, ADAP2, ADAR,
ADARB1, ADARB2, ADAT1, ADAT2, ADAT3, ADCK1, ADCK5, ADCY3, ADCY4, ADCY7, ADD1, ADD3, ADD3-AS1, ADGRA3, ADGRB2, ADGRD1, ADGRE2, ADGRE3, ADGRE5, ADGRF3, ADGRG5, ADGRG6, ADGRL1, ADGRL1-AS1, ADGRV1,
ADH5, ADHFE1, ADI1, ADIPOR1, ADIPOR2, ADISSP, ADK, ADM, ADNP, ADNP2, ADO, ADORA2A, ADORA3, ADPGK, ADPRHL1, ADPRM, ADPRS, ADRB1, ADRM1, ADSL, ADSS2, AEBP2, AEN, AF111167.1, AF127936.1,
AF129075.2, AF129408.1, AF213884.3, AFF1, AFF4, AFF4-DT, AFG1L, AFG2A, AFG2B, AFG3L1P, AFG3L2, AFMID, AFTPH, AGA, AGAP2, AGAP2-AS1, AGAP3, AGAP4, AGAP6, AGBL2, AGBL3, AGBL5, AGBL5-AS1, AGFG1, AGFG2,
AGGF1, AGK, AGK-DT, AGL, AGO1, AGO2, AGO3, AGO4, AGPAT1, AGPAT2, AGPAT3, AGPAT4, AGPS, AGPS-DT, AGRN, AGTPBP1, AGTR1, AGTRAP, AHCTF1, AHCY, AHCYL1, AHCYL2, AHDC1, AHI1, AHI1-DT,
AHNAK, AHR, AHRR, AHSA1, AHSA2P, AIDA, AIF1, AIFM1, AIG1, AIM2, AIMP1, AIMP2, AIP, AIRIM, AJ009632.2, AJUBA, AK1, AK2, AK3, AK4, AK6, AK9, AKAP1, AKAP1-DT, AKAP10,
AKAP11, AKAP12, AKAP13, AKAP17A, AKAP2, AKAP3, AKAP8, AKAP8L, AKAP9, AKIP1, AKIRIN1, AKIRIN2, AKNA, AKNAD1, AKR1A1, AKR1D1, AKR7A2, AKT1, AKT1S1, AKT2, AKTIP, AL008635.1, AL008718.2, AL020996.1, AL020997.2,
AL021578.1, AL021878.2, AL022157.1, AL022313.2, AL022315.1, AL022328.1, AL023803.3, AL023806.1, AL023881.1, AL031056.1, AL031432.3, AL031665.2, AL031670.1, AL031710.2, AL031848.2, AL033528.2, AL034374.1, AL034428.1, AL034548.1, AL034550.1, AL035427.1, AL035701.1, AL049597.2, AL049651.2, AL049747.1,
AL049780.2, AL049796.1, AL050403.2, AL080276.2, AL109614.1, AL109811.4, AL109945.1, AL109976.1, AL117332.1, AL117335.1, AL117379.1, AL118558.3, AL121892.1, AL121906.1, AL132712.1, AL132857.1, AL133343.1, AL133396.2, AL133551.1, AL135818.1, AL135905.1, AL136115.1, AL136131.3, AL136181.1, AL136301.1,
AL136309.4, AL136982.7, AL137009.1, AL137060.3, AL137802.2, AL137856.1, AL138762.1, AL138831.1, AL138831.2, AL138885.2, AL138895.1, AL138966.2, AL138995.1, AL139035.1, AL139099.4, AL139246.5, AL139286.2, AL139288.1, AL139383.1, AL139384.2, AL139412.1, AL157392.3, AL157400.5, AL157813.1, AL157888.1,
AL157904.1, AL158071.4, AL158151.3, AL158152.2, AL158817.1, AL158832.1, AL158835.2, AL160291.1, AL160408.2, AL161421.1, AL161729.1, AL161756.1, AL161772.1, AL161937.1, AL162171.1, AL162231.2, AL162258.2, AL162311.3, AL162497.1, AL353708.1, AL353708.3, AL353771.1, AL353801.1, AL353801.3, AL353803.4,
AL354707.1, AL354892.1, AL354919.2, AL355001.2, AL355075.4, AL355297.2, AL355472.2, AL355490.2, AL356414.1, AL356441.1, AL356488.2, AL356652.1, AL357033.3, AL357078.1, AL357314.1, AL358472.4, AL358473.1, AL358790.1, AL358933.1, AL359182.1, AL359258.2, AL359397.1, AL359636.1, AL359710.1, AL359711.2,
AL359878.1, AL359915.1, AL360012.1, AL360182.2, AL360267.1, AL360268.1, AL360270.3, AL365295.1, AL365436.2, AL390760.1, AL391069.3, AL391262.1, AL392046.1, AL392172.1, AL442071.1, AL442128.2, AL445645.1, AL445685.1, AL449266.1, AL449423.1, AL450306.1, AL450468.1, AL450992.1, AL451085.1, AL512506.1,
AL512604.3, AL512625.2, AL513211.1, AL513314.1, AL513320.1, AL513324.1, AL513523.3, AL513523.4, AL583722.1, AL590666.3, AL590705.1, AL590714.1, AL590787.1, AL591845.1, AL592071.1, AL592166.1, AL592295.4, AL592494.2, AL596094.1, AL627171.1, AL627230.4, AL645608.1, AL645939.4, AL645941.1, AL662844.4,
AL672277.1, AL691403.2, AL691482.3, AL731577.2, AL731684.1, AL732314.6, ALAD, ALAS1, ALCAM, ALDH16A1, ALDH18A1, ALDH1A2, ALDH1A3-AS1, ALDH1B1, ALDH1L1, ALDH1L2, ALDH3A2, ALDH3B1, ALDH4A1, ALDH5A1, ALDH6A1, ALDH7A1, ALDH9A1, ALDOA, ALDOC,
ALG1, ALG10, ALG10B, ALG11, ALG12, ALG13, ALG14, ALG1L10P, ALG1L2, ALG1L9P, ALG2, ALG3, ALG5, ALG6, ALG8, ALG9, ALKBH1, ALKBH2, ALKBH3, ALKBH4, ALKBH5, ALKBH6, ALKBH7, ALKBH8, ALMS1,
ALOX12B, ALOX5AP, ALOXE3, ALPK1, ALS2, ALYREF, AMACR, AMBRA1, AMD1, AMDHD1, AMDHD2, AMER1, AMIGO1, AMIGO2, AMMECR1, AMMECR1L, AMN1, AMN1-AS1, AMPD2, AMPD3, AMZ2, AMZ2P1, ANAPC1, ANAPC10, ANAPC11,
ANAPC13, ANAPC15, ANAPC16, ANAPC2, ANAPC4, ANAPC5, ANAPC7, ANG, ANGEL1, ANGEL2, ANGPT1, ANGPTL6, ANK1, ANK2, ANKAR, ANKEF1, ANKFY1, ANKH, ANKHD1, ANKHD1-DT, ANKHD1-EIF4EBP3, ANKIB1, ANKLE1, ANKLE2, ANKMY1,
ANKMY2, ANKRA2, ANKRD10, ANKRD11, ANKRD11-AS2, ANKRD12, ANKRD13A, ANKRD13B, ANKRD13C, ANKRD13C-DT, ANKRD13D, ANKRD16, ANKRD17, ANKRD17-DT, ANKRD18B, ANKRD22, ANKRD23, ANKRD24, ANKRD26, ANKRD27, ANKRD28, ANKRD29, ANKRD31, ANKRD33B, ANKRD34A,
ANKRD36, ANKRD36B, ANKRD36C, ANKRD37, ANKRD39, ANKRD40, ANKRD42, ANKRD42-DT, ANKRD44, ANKRD46, ANKRD49, ANKRD50, ANKRD54, ANKRD62P1, ANKRD63, ANKRD9, ANKS1A, ANKS3, ANKS6, ANKUB1, ANKZF1, ANLN, ANO10, ANO6, ANO8,
ANP32A, ANP32B, ANP32E, ANPEP, ANTKMT, ANTXR2, ANXA1, ANXA11, ANXA2, ANXA2R, ANXA2R-AS1, ANXA4, ANXA5, ANXA6, AOAH, AOPEP, AOX2P, AP000282.1, AP000347.2, AP000350.5, AP000547.3, AP000640.1, AP000692.2, AP000769.2, AP000781.1,
AP000864.1, AP000892.1, AP000894.4, AP000936.1, AP001062.2, AP001099.1, AP001107.3, AP001107.5, AP001160.2, AP001160.3, AP001178.1, AP001180.2, AP001189.5, AP001267.1, AP001267.2, AP001269.4, AP001363.2, AP001412.1, AP001432.1, AP001437.1, AP001453.1, AP001619.1, AP001972.2, AP002433.1, AP002478.2,
AP003068.1, AP003068.3, AP003119.3, AP003174.1, AP003354.2, AP003419.2, AP003419.3, AP004609.3, AP005273.1, AP005329.3, AP006287.2, AP006621.1, AP006623.1, AP1AR, AP1B1, AP1G1, AP1G2, AP1M1, AP1S1, AP1S2, AP1S3, AP2A1, AP2A2, AP2B1, AP2M1,
AP2S1, AP3B1, AP3D1, AP3M1, AP3M2, AP3S1, AP3S2, AP4B1, AP4E1, AP4M1, AP4S1, AP5M1, AP5S1, AP5Z1, APAF1, APBA3, APBB1, APBB1IP, APBB2, APBB3, APC, APC2, APEH, APEX1, APEX2,
APH1A, APH1B, API5, APIP, APLF, APLN, APLP1, APLP2, APMAP, APOBEC3B, APOBEC3C, APOBEC3D, APOBEC3F, APOBEC3G, APOBR, APOC2, APOL2, APOL6, APOLD1, APOM, APOO, APOOL, APP, APP-DT, APPBP2,
APPL1, APPL2, APRT, APTR, APTX, AQP11, AQP3, AQR, ARAF, ARAP1, ARAP2, ARAP2-AS1, ARAP3, ARB2A, ARCN1, AREG, AREL1, ARF1, ARF3, ARF4, ARF5, ARF6, ARFGAP1, ARFGAP2, ARFGAP3,
ARFGEF1, ARFGEF1-DT, ARFGEF2, ARFGEF3, ARFIP1, ARFIP2, ARFRP1, ARG2, ARGLU1, ARHGAP1, ARHGAP11A, ARHGAP11B-DT, ARHGAP12, ARHGAP15, ARHGAP17, ARHGAP18, ARHGAP19, ARHGAP19-SLIT1, ARHGAP21, ARHGAP22, ARHGAP23, ARHGAP24, ARHGAP25, ARHGAP26, ARHGAP27,
ARHGAP27P1-BPTFP1-KPNA2P3, ARHGAP30, ARHGAP31-AS1, ARHGAP33, ARHGAP4, ARHGAP40, ARHGAP45, ARHGAP5, ARHGAP9, ARHGDIA, ARHGDIB, ARHGEF1, ARHGEF11, ARHGEF16, ARHGEF17, ARHGEF18, ARHGEF19, ARHGEF2, ARHGEF2-AS1, ARHGEF2-AS2, ARHGEF25, ARHGEF26, ARHGEF26-AS1, ARHGEF3, ARHGEF37,
ARHGEF39, ARHGEF7, ARHGEF9, ARID1A, ARID1B, ARID2, ARID3A, ARID3B, ARID4A, ARID4B, ARID5A, ARID5B, ARIH1, ARIH2, ARIH2OS, ARK2C, ARK2N, ARL1, ARL11, ARL13B, ARL14EP, ARL15, ARL16, ARL17A, ARL17B,
ARL2, ARL2-SNX15, ARL2BP, ARL3, ARL4A, ARL4D, ARL5A, ARL5B, ARL5C, ARL6, ARL6IP1, ARL6IP4, ARL6IP5, ARL6IP6, ARL8B, ARLN, ARMC1, ARMC10, ARMC2, ARMC5, ARMC6, ARMC7, ARMC8, ARMC9, ARMCX1,
ARMCX2, ARMCX3, ARMCX4, ARMCX5, ARMCX5-GPRASP2, ARMCX6, ARMH1, ARMH3, ARMH4, ARNT, ARPC1A, ARPC1B, ARPC2, ARPC3, ARPC4, ARPC4-TTLL3, ARPC5, ARPC5L, ARPIN, ARPIN-AP3S2, ARPP19, ARPP21, ARRB1, ARRB2, ARRDC1,
ARRDC1-AS1, ARRDC2, ARRDC3, ARRDC3-AS1, ARRDC4, ARSA, ARSB, ARSD, ARSG, ARSK, ARV1, ARVCF, ARX, ASAH1, ASAP1, ASB1, ASB13, ASB16-AS1, ASB2, ASB6, ASB7, ASB8, ASCC1, ASCC2, ASCC3,
ASF1A, ASF1B, ASGR1, ASH1L, ASH2L, ASIC1, ASL, ASNS, ASNSD1, ASPH, ASPHD1, ASPHD2, ASPM, ASPNAT, ASPSCR1, ASRGL1, ASS1, ASTE1, ASTN2, ASXL1, ASXL2, ATAD1, ATAD2, ATAD2B, ATAD3A,
ATAD3B, ATAD5, ATE1, ATF1, ATF2, ATF3, ATF4, ATF5, ATF6, ATF6-DT, ATF6B, ATF7, ATF7-NPFF, ATF7IP, ATF7IP2, ATG10, ATG101, ATG12, ATG13, ATG14, ATG16L1, ATG16L2, ATG2A, ATG3, ATG4A,
ATG4B, ATG4C, ATG4D, ATG5, ATG7, ATG9A, ATIC, ATL1, ATL2, ATL3, ATM, ATMIN, ATN1, ATOH8, ATOSA, ATOSB, ATOX1, ATP10D, ATP11A, ATP11B, ATP11C, ATP13A1, ATP13A2, ATP13A3, ATP13A4,
ATP1A1, ATP1A1-AS1, ATP1B1, ATP23, ATP2A1, ATP2A1-AS1, ATP2A2, ATP2A3, ATP2B1, ATP2B1-AS1, ATP2B4, ATP2C1, ATP5F1A, ATP5F1B, ATP5F1C, ATP5F1D, ATP5F1E, ATP5IF1, ATP5MC1, ATP5MC2, ATP5MC3, ATP5ME, ATP5MF, ATP5MF-PTCD1, ATP5MG,
ATP5MJ, ATP5MK, ATP5PB, ATP5PD, ATP5PDP1, ATP5PF, ATP5PO, ATP6AP1, ATP6AP1-DT, ATP6AP2, ATP6V0A1, ATP6V0A2, ATP6V0B, ATP6V0C, ATP6V0CP3, ATP6V0D1, ATP6V0D1-DT, ATP6V0E1, ATP6V0E2, ATP6V0E2-AS1, ATP6V1A, ATP6V1B2, ATP6V1C1, ATP6V1D, ATP6V1E1,
ATP6V1E2, ATP6V1F, ATP6V1G1, ATP6V1G2, ATP6V1G2-DDX39B, ATP6V1H, ATP7A, ATP7B, ATP8A1, ATP8B1-AS1, ATP8B3, ATP8B4, ATP9B, ATPAF1, ATPAF2, ATPSCKMT, ATR, ATRAID, ATRN, ATRX, ATXN1, ATXN10, ATXN1L, ATXN2, ATXN2-AS,
ATXN2L, ATXN3, ATXN7, ATXN7L1, ATXN7L2, ATXN7L3, ATXN7L3-AS1, ATXN7L3B, AUH, AUNIP, AUP1, AURKA, AURKAIP1, AURKB, AVEN, AVIL, AVL9, AVPI1, AXDND1, AXIN1, AXL, AZI2, AZIN1, AZIN2, AZU1,
B2M, B3GALNT2, B3GALT4, B3GALT6, B3GALT9, B3GAT3, B3GLCT, B3GNT2, B3GNT5, B3GNT8, B4GALNT1, B4GALT1, B4GALT2, B4GALT3, B4GALT4, B4GALT5, B4GALT6, B4GALT7, B4GAT1, B4GAT1-DT, B9D1, BABAM1, BABAM2, BACC1, BACE1,
BACH2, BAD, BAG1, BAG2, BAG3, BAG4, BAG5, BAG6, BAHCC1, BAHD1, BAIAP2, BAIAP2-DT, BAIAP2L1, BAIAP3, BAK1, BAMBI, BANF1, BANK1, BANP, BAP1, BARD1, BARHL1, BASP1, BASP1-AS1, BATF,
BATF2, BATF3, BAX, BAZ1A, BAZ1A-AS1, BAZ1B, BAZ2A, BAZ2B, BBC3, BBIP1, BBLN, BBOF1, BBS1, BBS10, BBS12, BBS2, BBS4, BBS7, BBS7-DT, BBS9, BBX, BCAN-AS2, BCAP29, BCAP31, BCAR1,
BCAR3, BCAS2, BCAS3, BCAS4, BCAT1, BCAT2, BCCIP, BCDIN3D, BCDIN3D-AS1, BCKDHA, BCKDHB, BCKDK, BCL10, BCL11A, BCL2, BCL2A1, BCL2L1, BCL2L11, BCL2L12, BCL2L13, BCL2L2, BCL2L2-PABPN1, BCL3, BCL6, BCL7A,
BCL7B, BCL7C, BCL9, BCL9L, BCLAF1, BCOR, BCORL1, BCR, BCRP2, BCRP3, BCS1L, BDH1, BDKRB1, BDKRB2, BDNF, BDNF-AS, BECN1, BEGAIN, BEND3, BEND6, BEST1, BET1, BET1L, BEX1, BEX2,
BEX3, BEX4, BFAR, BFSP1, BHLHE40, BHLHE41, BICD1, BICD2, BICDL1, BICRA, BICRA-AS2, BICRAL, BID, BIN1, BIN2, BIN3, BIRC2, BIRC3, BIRC5, BIRC6, BIRC7, BISPR, BIVM, BKGD, BLCAP,
BLM, BLMH, BLNK, BLOC1S1, BLOC1S2, BLOC1S3, BLOC1S4, BLOC1S5, BLOC1S5-TXNDC5, BLOC1S6, BLTP1, BLTP2, BLTP3A, BLTP3B, BLTP3B-DT, BLVRA, BLVRB, BLZF1, BMAL1, BMAL2, BMERB1, BMF, BMI1, BMP1, BMP2K,
BMP2K-DT, BMP6, BMP8B, BMPR1A, BMPR1B, BMPR2, BMS1, BMS1P1, BMS1P4, BMS1P4-AGAP5, BNIP1, BNIP2, BNIP3, BNIP3L, BOD1, BOD1L1, BOLA1, BOLA3, BOLA3-DT, BOP1, BORA, BORCS5, BORCS7, BORCS8, BPGM,
BPHL, BPI, BPNT1, BPNT2, BPTF, BRAF, BRAP, BRCA1, BRCA2, BRCC3, BRD1, BRD10, BRD2, BRD3, BRD3OS, BRD4, BRD8, BRD9, BRF1, BRF2, BRI3, BRI3BP, BRIP1, BRIX1, BRK1,
BRME1, BRMS1, BRMS1L, BROX, BRPF1, BRPF3, BRSK1, BRWD1, BRWD3, BSCL2, BSDC1, BSG, BSN, BSN-DT, BST1, BST2, BTAF1, BTBD1, BTBD10, BTBD19, BTBD2, BTBD3, BTBD6, BTBD7, BTBD9,
BTC, BTD, BTF3, BTF3L4, BTG1, BTG2, BTG2-DT, BTG3, BTG3-AS1, BTK, BTN2A1, BTN2A2, BTNL12P, BTRC, BUB1, BUB1B, BUB3, BUD13, BUD13-DT, BUD23, BUD31, BX284668.6, BX323046.1, BYSL, BZW1,
BZW1-AS1, BZW2, C10orf143, C10orf53, C10orf55, C10orf88, C10orf95-AS1, C11orf21, C11orf24, C11orf58, C11orf65, C11orf68, C11orf71, C11orf91, C11orf96, C11orf98, C12orf43, C12orf57, C12orf60, C12orf75, C12orf76, C14orf119, C14orf93, C15orf40, C15orf61,
C15orf62, C16orf46, C16orf46-AS1, C16orf54, C16orf86, C16orf95, C16orf95-DT, C17orf100, C17orf113, C17orf58, C17orf67, C17orf75, C18orf32, C18orf54, C19orf12, C19orf25, C19orf38, C19orf44, C19orf47, C19orf48P, C19orf53, C19orf73, C1D, C1GALT1, C1GALT1C1,
C1orf105, C1orf122, C1orf159, C1orf162, C1orf174, C1orf198, C1orf216, C1orf220, C1orf35, C1orf50, C1orf52, C1orf53, C1orf74, C1QB, C1QBP, C1QL1, C1QL4, C1QTNF1, C1QTNF6, C1RL, C1RL-AS1, C2, C20orf203, C20orf96, C21orf58,
C21orf91, C22orf23, C22orf39, C22orf46P, C2CD2, C2CD2L, C2CD3, C2CD5, C2orf15, C2orf42, C2orf68, C2orf69, C2orf76, C2orf80, C2orf92, C3, C3AR1, C3orf38, C3orf52, C3orf80, C3orf86P, C4BPB, C4orf33, C4orf36, C4orf46,
C5AR2, C5orf15, C5orf22, C5orf24, C5orf34, C5orf63, C6orf120, C6orf136, C6orf47, C6orf52, C6orf62, C6orf89, C7orf25, C8G, C8orf33, C8orf44, C8orf58, C8orf76, C8orf82, C9, C9orf163, C9orf40, C9orf43, C9orf72, C9orf78,
C9orf85, CA11, CA13, CA2, CA5BP1, CA8, CAAP1, CAB39, CAB39L, CABIN1, CABLES1, CABLES2, CABP1, CABP1-DT, CACHD1, CACNA1A, CACNA1B-AS2, CACNA1D, CACNA2D1, CACNA2D4, CACNB1, CACNB2, CACNB3, CACNB4, CACTIN,
CACUL1, CACYBP, CAD, CADM4, CAGE1, CALCOCO1, CALCOCO2, CALD1, CALHM1, CALHM2, CALM1, CALM2, CALM3, CALR, CALR3, CALU, CAMK1D, CAMK2B, CAMK2D, CAMK2G, CAMK2N2, CAMKK1, CAMKK2, CAMKMT, CAMLG,
CAMSAP1, CAMSAP2, CAMTA1, CAMTA2, CAND1, CANT1, CANX, CAP1, CAP1P2, CAP2, CAPG, CAPN1, CAPN1-AS1, CAPN10, CAPN10-DT, CAPN12, CAPN2, CAPN5, CAPN7, CAPNS1, CAPRIN1, CAPRIN2, CAPS2, CAPZA1, CAPZA2,
CAPZB, CARD10, CARD14, CARD16, CARD19, CARD8, CARD9, CARF, CARHSP1, CARHSP1-DT, CARM1, CARMIL1, CARMIL2, CARMIL3, CARNMT1, CARS1, CARS2, CASC11, CASC2, CASC3, CASD1, CASK, CASKIN2, CASP1, CASP10,
CASP2, CASP3, CASP4, CASP7, CASP8, CASP8AP2, CASP9, CASS4, CAST, CASTOR1, CASTOR2, CASTOR3P, CAT, CATIP-AS1, CATSPER1, CATSPER2P1, CATSPERD, CATSPERE, CATSPERG, CAV1, CAVIN1, CAVIN3, CBARP, CBFA2T2, CBFA2T3,
CBFB, CBL, CBLB, CBLL1, CBLL1-AS1, CBLN3, CBR1, CBR3-AS1, CBR4, CBX1, CBX2, CBX3, CBX3P2, CBX4, CBX5, CBX6, CBX7, CBX8, CBY1, CC2D1A, CC2D1B, CC2D2B, CCAR1, CCAR2, CCDC102A,
CCDC102B, CCDC106, CCDC107, CCDC112, CCDC117, CCDC12, CCDC121, CCDC124, CCDC125, CCDC126, CCDC127, CCDC13, CCDC134, CCDC136, CCDC137, CCDC137P1, CCDC138, CCDC14, CCDC142, CCDC144CP, CCDC146, CCDC148, CCDC15, CCDC150, CCDC157,
CCDC159, CCDC162P, CCDC163, CCDC167, CCDC169, CCDC169-SOHLH2, CCDC171, CCDC174, CCDC18, CCDC180, CCDC181, CCDC183, CCDC183-AS1, CCDC186, CCDC191, CCDC192, CCDC22, CCDC24, CCDC25, CCDC30, CCDC32, CCDC34, CCDC38, CCDC40, CCDC42,
CCDC43, CCDC47, CCDC51, CCDC57, CCDC59, CCDC6, CCDC61, CCDC62, CCDC66, CCDC69, CCDC7, CCDC71, CCDC71L, CCDC74A, CCDC77, CCDC78, CCDC80, CCDC82, CCDC83, CCDC86, CCDC87, CCDC88A, CCDC88B, CCDC88C, CCDC88C-DT,
CCDC9, CCDC90B, CCDC91, CCDC92, CCDC93, CCDC97, CCDC9B, CCER2, CCHCR1, CCL1, CCL3, CCL3L3, CCL4, CCL5, CCM2, CCN1, CCNA1, CCNA2, CCNB1, CCNB1IP1, CCNB2, CCNB3, CCNC, CCND1, CCND2,
CCND3, CCNDBP1, CCNE1, CCNE2, CCNF, CCNG1, CCNG2, CCNH, CCNI, CCNJ, CCNK, CCNL1, CCNL2, CCNQ, CCNT1, CCNT2, CCNY, CCNYL1, CCP110, CCPG1, CCR1, CCR5AS, CCR7, CCRL2, CCS,
CCSAP, CCSER1, CCSER2, CCT2, CCT3, CCT4, CCT5, CCT6A, CCT6B, CCT6P1, CCT6P3, CCT7, CCT8, CCZ1, CCZ1B, CCZ1P1, CD101-AS1, CD151, CD164, CD19, CD2, CD22, CD226, CD244, CD27-AS1,
CD274, CD28, CD2AP, CD2BP2, CD300A, CD300C, CD300LD, CD300LG, CD320, CD33, CD37, CD4, CD44, CD44-DT, CD46, CD47, CD48, CD53, CD55, CD58, CD59, CD63, CD63-AS1, CD68, CD69,
CD70, CD72, CD74, CD82, CD83, CD84, CD86, CD8A, CD93, CD99, CD99L2, CD99P1, CDADC1, CDAN1, CDC123, CDC14A, CDC14B, CDC16, CDC20, CDC20-DT, CDC20B, CDC23, CDC25A, CDC25B, CDC25C,
CDC26, CDC27, CDC34, CDC37, CDC37L1, CDC37L1-DT, CDC40, CDC42, CDC42BPA, CDC42BPG, CDC42EP3, CDC42EP4, CDC42SE1, CDC42SE2, CDC45, CDC50A, CDC5L, CDC6, CDC7, CDC73, CDCA2, CDCA3, CDCA4, CDCA5, CDCA7,
CDCA7L, CDCA8, CDH13-AS2, CDH15, CDH23, CDH24, CDHR2, CDHR3, CDIP1, CDIPT, CDIPTOSP, CDK1, CDK10, CDK11A, CDK11B, CDK12, CDK13, CDK14, CDK16, CDK17, CDK19, CDK20, CDK2AP1, CDK2AP2, CDK4,
CDK5, CDK5R1, CDK5RAP1, CDK5RAP2, CDK5RAP3, CDK6, CDK6-AS1, CDK7, CDK8, CDK9, CDKAL1, CDKL1, CDKL3, CDKL5, CDKN1A, CDKN1B, CDKN2A, CDKN2AIP, CDKN2B, CDKN2B-AS1, CDKN2C, CDKN2D, CDKN3, CDNF, CDON,
CDPF1, CDR2, CDR2-DT, CDR2L, CDRT15P3, CDS1, CDS2, CDT1, CDV3, CDX2, CDYL, CDYL-AS1, CEACAM16-AS1, CEACAM21, CEACAM3, CEACAM4, CEACAM7, CEBPA, CEBPA-DT, CEBPB, CEBPB-AS1, CEBPE, CEBPG, CEBPZ, CEBPZOS,
CECR2, CELF1, CELSR1, CELSR3, CEMIP2, CEMP1, CENATAC, CENPA, CENPB, CENPBD1P, CENPC, CENPE, CENPF, CENPI, CENPK, CENPL, CENPM, CENPN, CENPO, CENPP, CENPQ, CENPS, CENPS-CORT, CENPT, CENPU,
CENPV, CENPW, CENPX, CEP104, CEP112, CEP120, CEP126, CEP128, CEP131, CEP135, CEP152, CEP162, CEP164, CEP170, CEP19, CEP192, CEP20, CEP250, CEP290, CEP295, CEP350, CEP41, CEP43, CEP44, CEP55,
CEP57, CEP57L1, CEP63, CEP68, CEP72, CEP76, CEP78, CEP83, CEP83-DT, CEP85, CEP89, CEP95, CEP97, CEPT1, CERCAM, CERK, CERS2, CERS5, CERS6, CERT1, CES2, CES3, CETN2, CETN3, CETN3-AS1,
CFAP119, CFAP184, CFAP20, CFAP206, CFAP210, CFAP251, CFAP263, CFAP276, CFAP298, CFAP298-TCP10L, CFAP299, CFAP36, CFAP410, CFAP418, CFAP52, CFAP53, CFAP57, CFAP58, CFAP58-DT, CFAP61, CFAP68, CFAP69, CFAP91, CFAP96, CFAP97,
CFAP99, CFD, CFDP1, CFL1, CFL1P1, CFL2, CFLAR, CFLAR-AS1, CFP, CGAS, CGGBP1, CGN, CGRRF1, CHAC1, CHAC2, CHAF1A, CHAF1B, CHAMP1, CHCHD1, CHCHD10, CHCHD2, CHCHD2P1, CHCHD3, CHCHD4, CHCHD5,
CHCHD6, CHCHD7, CHCT1, CHD1, CHD1L, CHD2, CHD3, CHD4, CHD6, CHD7, CHD8, CHD9, CHEK1, CHEK2, CHERP, CHFR, CHGB, CHI3L1, CHI3L2, CHIC1, CHIC2, CHID1, CHILL1, CHIT1, CHKA,
CHKB, CHKB-CPT1B, CHKB-DT, CHLSN, CHM, CHML, CHMP1A, CHMP1B, CHMP2A, CHMP2B, CHMP3, CHMP4A, CHMP4B, CHMP5, CHMP7, CHN1, CHN2, CHORDC1, CHPF, CHPF2, CHPT1, CHRAC1, CHRM3, CHRM3-AS2, CHROMR,
CHST10, CHST11, CHST12, CHST13, CHSY1, CHTF18, CHTF8, CHTOP, CHUK, CHURC1, CHURC1-FNTB, CIAO1, CIAO2A, CIAO2B, CIAO3, CIAPIN1, CIART, CIB1, CIB2, CIC, CIDEB, CIDECP1, CILK1, CIMAP1B, CIMAP3,
CIMIP5, CIMIP6, CINP, CIP2A, CIPC, CIRBP, CIRSR, CISD1, CISD2, CISD3, CISTR, CIT, CITED1, CITED2, CITED4, CIZ1, CKAP2, CKAP2-DT, CKAP2L, CKAP5, CKB, CKLF, CKLF-CMTM1, CKMT2-AS1, CKS1B,
CKS2, CLASP1, CLASP2, CLASRP, CLBA1, CLCC1, CLCF1, CLCN2, CLCN3, CLCN5, CLCN6, CLCN7, CLCNKA, CLDN12, CLDN14-AS1, CLDN4, CLDN6, CLDND1, CLDND1-AS1, CLDND2, CLEC12A, CLEC16A, CLEC2B, CLEC4A, CLEC4OP,
CLGN, CLHC1, CLIC1, CLIC4, CLINT1, CLIP2, CLIP4, CLK1, CLK2, CLK3, CLK4, CLN3, CLN5, CLN6, CLN8, CLN8-AS1, CLNS1A, CLOCK, CLP1, CLPB, CLPP, CLPSL2, CLPTM1, CLPTM1L, CLPX,
CLSPN, CLSTN1, CLSTN3, CLTA, CLTC, CLTCL1, CLU, CLUH, CLUL1, CLYBL, CMAHP, CMAS, CMBL, CMC1, CMC2, CMC4, CMIP, CMPK1, CMPK2, CMTM3, CMTM6, CMTM7, CMTM8, CMTR1, CMTR2,
CNBD2, CNBP, CNDP2, CNEP1R1, CNGA1, CNGA4, CNIH1, CNIH2, CNIH3, CNIH3-AS2, CNIH4, CNKSR3, CNN2, CNNM2, CNNM3, CNNM4, CNOT1, CNOT10, CNOT11, CNOT12, CNOT2, CNOT3, CNOT4, CNOT6L, CNOT7,
CNOT8, CNOT9, CNP, CNPPD1, CNPY2, CNPY3, CNPY4, CNST, CNTD1, CNTLN, CNTN6, CNTNAP2, CNTRL, CNTROB, COA1, COA3, COA4, COA5, COA6, COA6-AS1, COA7, COA8, COASY, COG1, COG2,
COG3, COG4, COG5, COG6, COG7, COG8, COIL, COL19A1, COL1A1, COL5A1, COL6A4P1, COL7A1, COL8A1, COL9A3, COLEC11, COLGALT1, COLGALT2, COMMD1, COMMD10, COMMD2, COMMD3, COMMD3-BMI1, COMMD4, COMMD5, COMMD6,
COMMD7, COMMD8, COMMD9, COMT, COMTD1, COP1, COPA, COPB1, COPB2, COPB2-DT, COPE, COPG1, COPG2, COPRS, COPS2, COPS3, COPS4, COPS5, COPS6, COPS7A, COPS7B, COPS8, COPS8-DT, COPS9, COPZ1,
COQ10B, COQ2, COQ3, COQ4, COQ5, COQ6, COQ7, COQ7-DT, COQ8A, COQ8B, COQ9, CORO1A, CORO1B, CORO1C, CORO2A, CORO6, CORO7, CORO7-PAM16, COTL1, COX10, COX10-DT, COX11, COX14, COX15, COX16,
COX17, COX18, COX19, COX20, COX4I1, COX5A, COX5B, COX6A1, COX6C, COX7A2, COX7A2L, COX7B, COX8A, COXFA4, COXFA4L2, CP, CPA6, CPAP, CPB2-AS1, CPD, CPEB2, CPEB2-DT, CPEB3, CPEB4, CPLANE2,
CPLX2, CPM, CPNE1, CPNE2, CPNE6, CPNE8, CPOX, CPQ, CPS1, CPSF1, CPSF2, CPSF3, CPSF4, CPSF4L, CPSF6, CPSF7, CPT2, CPTP, CPVL, CPXM1, CR559946.1, CRABP2, CRACD, CRACR2A, CRACR2B,
CRADD, CRAMP1, CRAT, CRB1, CRBN, CRCP, CREB1, CREB3, CREB3L1, CREB3L2, CREB3L4, CREB5, CREBBP, CREBL2, CREBRF, CREBZF, CREG1, CRELD1, CRELD2, CREM, CRIM1, CRIP1, CRIPT, CRK, CRKL,
CRLF1, CRLF3, CRLS1, CRNKL1, CROCC, CROCCP2, CROCCP3, CROT, CRPPA, CRPPA-AS1, CRTAP, CRTC1, CRTC2, CRTC3, CRTC3-AS1, CRY1, CRY2, CRYBB1, CRYBB2P1, CRYBG1, CRYBG2, CRYBG3, CRYGN, CRYL1, CRYZ,
CRYZL1, CRYZL2P, CRYZL2P-SEC16B, CS, CSAD, CSAG1, CSAG4, CSDE1, CSE1L, CSE1L-DT, CSF1, CSF1R, CSF2RB, CSF3R, CSGALNACT2, CSGALNACT2-DT, CSK, CSKMT, CSNK1A1, CSNK1D, CSNK1E, CSNK1G1, CSNK1G2, CSNK1G3, CSNK2A1,
CSNK2B, CSPP1, CSRNP1, CSRNP2, CSRP1, CSRP1-AS1, CST3, CST7, CSTA, CSTB, CSTF1, CSTF2, CSTF2T, CSTF3, CSTF3-DT, CSTPP1, CT75, CTB-30L5.1, CTBP1, CTBP1-DT, CTBP2, CTBS, CTC1, CTCF, CTDNEP1,
CTDP1, CTDSP1, CTDSP2, CTDSPL2, CTH, CTIF, CTNNA1, CTNNA3, CTNNAL1, CTNNB1, CTNNBIP1, CTNNBIP1-AS1, CTNNBL1, CTNS, CTPS1, CTPS2, CTR9, CTRB1, CTSA, CTSB, CTSC, CTSD, CTSF, CTSG, CTSH,
CTSL, CTSO, CTSS, CTSV, CTSZ, CTTN, CTTNBP2, CTU1, CTU2, CUBN, CUEDC1, CUEDC2, CUL1, CUL2, CUL3, CUL4A, CUL4B, CUL5, CUL7, CUL9, CUTA, CUTC, CUX1, CWC15, CWC22
